Organism: Homo sapiens
Source: Gene Ontology annotations
Aspect: molecular function
Evidence codes: IDA direct assay; NAS non-traceable author statement; TAS traceable author statement

Genes annotated directly (14):
- CD3G: contributes to, IDA (part of T cell receptor signaling pathway; directly positively regulates coreceptor activity) PMID:1323144
- TRAC: contributes to, IDA (part of T cell receptor signaling pathway; directly positively regulates coreceptor activity) PMID:1323144
- HLA-DQA2: enables, NAS PMID:3036828
- CD3E: contributes to, IDA (part of T cell receptor signaling pathway; directly positively regulates coreceptor activity) PMID:1323144
- HLA-DRB3: enables, NAS PMID:6414998
- CD3D: contributes to, IDA (part of T cell receptor signaling pathway; directly positively regulates coreceptor activity) PMID:1323144
- HLA-DPA1: enables, NAS PMID:2461352
- HLA-DQB1: enables, NAS PMID:2998758
- HLA-DQB2: enables, NAS PMID:2564844
- HLA-DOB: enables, TAS PMID:2998758
- TRB: contributes to, IDA (part of T cell receptor signaling pathway; directly positively regulates coreceptor activity) PMID:1323144
- HLA-DQA1: enables, TAS PMID:2300572; NAS PMID:3584986; NAS PMID:6415485
- HLA-DOA: enables, TAS PMID:3000765
- CD247 (CD247 molecule): contributes to, IDA (part of T cell receptor signaling pathway; directly positively regulates coreceptor activity) PMID:1323144

Complexes and other annotated entities (2):
- Alpha-beta T cell receptor complex, TRBC2 variant: enables, NAS PMID:29789755
- Alpha-beta T cell receptor complex, TRBC1 variant: enables, NAS PMID:29789755

GO term: MHC class II receptor activity
Combining with an MHC class II protein complex and transmitting the signal from one side of the membrane to the other to initiate a change in cell activity.
Identifier: GO:0032395
Parent terms: is a transmembrane signaling receptor activity; is a immune receptor activity
